Organism: Homo sapiens
Source: miEAA, GO Annotations indirect mature

microRNAs (233):
hsa-miR-99b-5p, hsa-miR-1272, hsa-miR-6805-3p, hsa-miR-6770-5p, hsa-miR-4447, hsa-miR-1253, hsa-miR-4522, hsa-miR-6508-5p, hsa-miR-302e, hsa-miR-616-5p, hsa-miR-4726-3p, hsa-miR-7112-5p, hsa-miR-6499-3p, hsa-miR-877-3p, hsa-miR-129-5p, hsa-miR-514b-5p, hsa-miR-2114-5p, hsa-miR-7110-5p, hsa-miR-6895-3p, hsa-miR-873-3p, hsa-miR-7111-3p, hsa-miR-194-3p, hsa-miR-1909-3p, hsa-miR-6889-3p, hsa-miR-516b-3p,
hsa-miR-4328, hsa-miR-301a-3p, hsa-miR-6516-5p, hsa-miR-6721-5p, hsa-miR-3157-5p, hsa-miR-4284, hsa-miR-6891-5p, hsa-miR-373-5p, hsa-miR-454-3p, hsa-miR-607, hsa-miR-345-5p, hsa-miR-371a-5p, hsa-miR-372-3p, hsa-miR-3672, hsa-miR-132-3p, hsa-miR-3916, hsa-miR-922, hsa-miR-146b-5p, hsa-miR-6752-5p, hsa-miR-4731-5p, hsa-miR-8067, hsa-miR-4709-3p, hsa-miR-4295, hsa-miR-338-3p, hsa-miR-10b-5p,
hsa-miR-548au-3p, hsa-miR-6787-3p, hsa-miR-520d-3p, hsa-miR-7157-5p, hsa-miR-4519, hsa-miR-6835-5p, hsa-miR-548ba, hsa-miR-3606-3p, hsa-miR-4691-3p, hsa-miR-4474-3p, hsa-miR-5589-5p, hsa-miR-6764-5p, hsa-miR-6803-5p, hsa-miR-130a-3p, hsa-miR-6818-3p, hsa-miR-6859-5p, hsa-miR-513a-3p, hsa-miR-10a-5p, hsa-miR-331-3p, hsa-miR-1296-3p, hsa-miR-520e-3p, hsa-miR-570-5p, hsa-miR-2467-3p, hsa-miR-513c-5p, hsa-miR-92a-3p,
hsa-miR-4772-5p, hsa-miR-593-3p, hsa-miR-520c-3p, hsa-miR-3666, hsa-miR-3664-5p, hsa-miR-148a-3p, hsa-miR-27b-3p, hsa-miR-7977, hsa-miR-183-5p, hsa-miR-5089-5p, hsa-miR-6842-5p, hsa-miR-4735-3p, hsa-miR-3173-3p, hsa-miR-513a-5p, hsa-miR-3120-5p, hsa-miR-548v, hsa-miR-651-5p, hsa-miR-216a-5p, hsa-miR-1288-5p, hsa-miR-6881-3p, hsa-miR-580-3p, hsa-miR-5690, hsa-miR-18b-5p, hsa-miR-6746-5p, hsa-miR-4252,
hsa-miR-6771-5p, hsa-miR-6507-5p, hsa-miR-6847-5p, hsa-miR-302a-3p, hsa-miR-4256, hsa-miR-130b-3p, hsa-miR-6870-3p, hsa-miR-1199-5p, hsa-miR-545-3p, hsa-miR-3125, hsa-miR-513c-3p, hsa-miR-302c-3p, hsa-miR-6509-5p, hsa-miR-15a-5p, hsa-miR-548ai, hsa-miR-6783-5p, hsa-miR-371b-5p, hsa-miR-6891-3p, hsa-miR-873-5p, hsa-miR-2115-3p, hsa-miR-449a, hsa-miR-455-3p, hsa-miR-192-3p, hsa-miR-1228-3p, hsa-miR-6808-5p,
hsa-miR-940, hsa-miR-6751-5p, hsa-miR-124-3p, hsa-miR-27a-3p, hsa-miR-4762-3p, hsa-miR-8063, hsa-miR-449c-5p, hsa-miR-512-3p, hsa-miR-125b-5p, hsa-miR-4772-3p, hsa-miR-4282, hsa-miR-326, hsa-miR-1304-3p, hsa-miR-1915-3p, hsa-miR-5588-3p, hsa-miR-4738-3p, hsa-miR-3120-3p, hsa-miR-128-3p, hsa-miR-1468-3p, hsa-miR-6864-3p, hsa-miR-5680, hsa-miR-7160-5p, hsa-miR-181a-5p, hsa-miR-4763-3p, hsa-miR-6840-3p,
hsa-miR-2115-5p, hsa-miR-5691, hsa-miR-3190-5p, hsa-miR-6849-3p, hsa-miR-6072, hsa-miR-6890-3p, hsa-miR-1827, hsa-miR-6732-3p, hsa-miR-4755-3p, hsa-miR-5683, hsa-miR-485-5p, hsa-miR-516a-3p, hsa-miR-152-3p, hsa-miR-4421, hsa-miR-6510-3p, hsa-miR-6876-5p, hsa-miR-6506-5p, hsa-miR-302b-3p, hsa-miR-4428, hsa-miR-1305, hsa-miR-34c-5p, hsa-miR-1910-5p, hsa-miR-148b-3p, hsa-miR-342-3p, hsa-miR-4478,
hsa-miR-4663, hsa-miR-6884-5p, hsa-miR-3664-3p, hsa-miR-6722-3p, hsa-miR-28-3p, hsa-miR-301b-3p, hsa-miR-4472, hsa-miR-6728-3p, hsa-miR-1207-5p, hsa-miR-6893-5p, hsa-miR-642a-5p, hsa-miR-335-5p, hsa-miR-125a-5p, hsa-miR-3613-3p, hsa-miR-4476, hsa-miR-4684-5p, hsa-miR-154-5p, hsa-miR-766-5p, hsa-miR-449b-5p, hsa-miR-5196-3p, hsa-miR-339-5p, hsa-miR-627-3p, hsa-miR-4310, hsa-miR-383-5p, hsa-miR-1225-3p,
hsa-miR-548ag, hsa-miR-4711-5p, hsa-miR-373-3p, hsa-miR-34a-5p, hsa-miR-6885-3p, hsa-miR-2116-3p, hsa-miR-619-5p, hsa-miR-4736, hsa-miR-18a-5p, hsa-miR-6751-3p, hsa-miR-4698, hsa-miR-3929, hsa-miR-1233-3p, hsa-miR-4793-5p, hsa-miR-548p, hsa-miR-6780a-3p, hsa-miR-4649-3p, hsa-miR-186-5p, hsa-miR-5699-3p, hsa-miR-520b-3p, hsa-miR-7162-5p, hsa-miR-6736-3p, hsa-miR-548av-3p, hsa-miR-30a-5p, hsa-miR-6807-5p,
hsa-miR-24-3p, hsa-miR-520a-3p, hsa-miR-92b-3p, hsa-miR-6888-3p, hsa-miR-4435, hsa-miR-372-5p, hsa-miR-665, hsa-miR-302d-3p

microRNA set: calcium-dependent phospholipase A2 activity (GO:0047498)
